CRIPT (Homo sapiens): relations recorded in curated interaction databases

CRIPT interacts with APEX1 (BioGRID) [PMID 28986522]; ARMC7 (IntAct) [PMID 33509932]; ATG16L1 (BioGRID) [PMID 30196744]; BUD13 (IntAct) [PMID 33509932]; CCDC25 (BioGRID) [PMID 35831314]; CCNA2 (IntAct/BioGRID) [PMID 26496610]; CDC5L (IntAct) [PMID 33509932]; CEP170P1 (IntAct/BioGRID) [PMID 26496610]; CRNKL1 (IntAct) [PMID 33509932]; CUL3 (BioGRID) [PMID 35563538]; CWC15 (IntAct) [PMID 33509932]; CWC22 (IntAct) [PMID 33509932]; CWC27 (IntAct) [PMID 33509932]; CZIB (BioGRID) [PMID 26344197]; DHX16 (IntAct) [PMID 33509932]; DLG1 (IntAct/BioGRID/HPRD) [PMID 12070168, 18951956, 24550280]; DLG2 (HPRD) [PMID 9581762]; DLG3 (BioGRID/HPRD) [PMID 11937501]; DLG4 (IntAct/DIP/BioGRID/HPRD) [PMID 9581762, 11937501, 20018661]; EFTUD2 (IntAct) [PMID 33509932]; ELAVL1 (BioGRID) [PMID 19322201]; GPKOW (IntAct) [PMID 33509932]; GRHL1 (IntAct) [PMID 35013237]; HNF4A (BIND) [PMID 14988562]; MAPT (IntAct) [PMID 35063084].
CRIPT interacts with MAX (BIND) [PMID 12808131]; MED23 (IntAct/BioGRID) [PMID 25281560]; MED4 (IntAct/BioGRID) [PMID 25281560]; MORC3 (IntAct/BioGRID) [PMID 26496610]; MYCN (BioGRID) [PMID 35013218]; NLRP2 (IntAct/BioGRID) [PMID 26496610]; PATJ (HPRD) [PMID 16637659]; PHF5A (IntAct) [PMID 33509932]; PLRG1 (IntAct) [PMID 33509932]; PPIL2 (IntAct) [PMID 33509932]; PRPF8 (IntAct) [PMID 33509932]; RAF1 (BioGRID) [PMID 36244648]; RBM48 (IntAct) [PMID 33509932]; RBMX2 (IntAct) [PMID 33509932]; RNF113A (IntAct) [PMID 33509932]; SCNM1 (IntAct) [PMID 33509932]; SF3B1 (IntAct) [PMID 33509932]; SF3B2 (IntAct) [PMID 33509932]; SF3B3 (IntAct) [PMID 33509932]; SF3B4 (IntAct) [PMID 33509932]; SF3B5 (IntAct) [PMID 33509932]; SF3B6 (IntAct) [PMID 33509932]; SNIP1 (IntAct) [PMID 33509932]; SNRNP200 (IntAct) [PMID 33509932]; SNRNP40 (IntAct) [PMID 33509932].
CRIPT interacts with SNRPB (IntAct) [PMID 33509932]; SNRPD1 (IntAct) [PMID 33509932]; SNRPD2 (IntAct) [PMID 33509932]; SNRPD3 (IntAct) [PMID 33509932]; SNRPE (IntAct) [PMID 33509932]; SNRPF (IntAct) [PMID 33509932]; SNRPG (IntAct) [PMID 33509932]; SNW1 (IntAct) [PMID 33509932]; SRRM1 (IntAct) [PMID 33509932]; SRRM2 (IntAct) [PMID 33509932]; TAF1 (BIND) [PMID 12808131]; THOC2 (IntAct/BioGRID) [PMID 26496610]; TUBB (HPRD) [PMID 9581762]; UBE2O (BioGRID) [PMID 36273042]; UBQLN4 (IntAct/BioGRID/HPRD) [PMID 16713569]; WFS1 (IntAct) [PMID 32814053]; ZRANB1 (BioGRID) [PMID 35944360].